Unknown: regulated by multiple stresses
Caenorhabditis elegans, WormCat

Genes (2238):
C26B2.8 F37H8.2 K01D12.1 F42G4.2 C16B8.3 F33D4.6 F59A1.15 Y116A8A.4 ttr-44 fipr-6 T14G8.4 Y48G1BR.1 C07E3.3 T20D4.11 F25E2.2 C34H4.2 C18D11.3 W05H9.3 Y44A6C.1 C03B1.14 C50F2.4 C46A5.6 F27C1.3 sdz-32 ZC412.3
nsph-2 T24C4.2 T09A5.4 epic-1 K09F6.9 M116.1 K11H3.4 R01H2.4 ZK973.4 ttr-24 T12B5.14 ZK105.3 gtnt-4 F34D10.8 Y18D10A.11 B0261.7 C04C11.1 W03B1.9 F53A9.7 trpl-2 T28D9.4 F19H6.5 F46C8.8 K11H12.3 R01B10.3
ttr-9 lab-2 T13F2.4 C39E9.8 Y105E8A.27 C16C8.12 R08F11.4 B0432.11 C16B8.2 C45B2.3 sdz-21 Y37E11B.10 M02D8.5 ssp-35 C52E2.4 F13B9.2 F40G9.5 C54G4.2 ZK822.1 R05F9.9 W08E12.2 T05B4.8 enri-2 C16H3.3 C40A11.8
F14B8.5 fipr-23 T16G1.5 F48G7.5 txt-6 F57F5.3 egc-3 tofu-5 Y9D1A.1 C26B2.2 T18D3.1 spig-20 C17F4.7 Y11D7A.7 C06C6.7 spig-16 C09B9.2 F22B5.4 T10E9.4 R02E4.3 srlf-19 C34E11.4 F56A4.10 Y38C1BA.1 K03H1.9
Y49E10.10 msrp-2 C04A11.2 spex-3 ZK180.6 F56C3.9 F54F7.2 Y53F4B.27 cest-35.1 msrp-3 btb-6 nspg-11 spe-49 C23G10.5 spp-16 txt-17 Y68A4A.13 lido-4 K02E7.1 B0334.13 Y51H7C.3 ZK1098.12 K11E4.1 T20D4.10 Y54E10A.17
T25G12.3 C08E8.3 Y75B12A.2 T09F5.12 smrn-1 H20E11.2 F22E5.13 npr-37 C34D4.3 nspb-12 T19C3.3 T27E9.6 Y43F8C.3 ifas-3 F59A3.12 ZK355.2 C48B4.6 C48B4.11 F08F8.6 Y37H2A.14 BE10.1 C34E10.9 T08B6.4 D1081.5 C55C2.3
Y110A2AR.1 C06E2.5 C25A8.1 W09G12.7 C49C3.6 R07C3.13 F42C5.3 ZK688.11 R04B3.1 T28C6.3 F59E12.1 F36F2.2 H14N18.2 C09F12.2 lido-5 spig-17 T09B4.5 R09A8.2 Y64H9A.2 mam-3 C01G5.3 C31H5.5 Y54E2A.7 Y75B8A.39 T16A9.3
C50F4.8 F29C6.1 Y39E4A.1 F58H10.1 F56G4.7 blos-8 R07B7.2 ZK418.2 Y57G7A.3 F13H8.8 C49A9.5 C40H1.2 Y23H5B.5 Y53F4A.2 C15C6.1 F37A4.2 Y50E8A.1 C04E6.4 F49D11.7 ttr-31 Y73B6BL.27 F52E4.5 Y111B2A.21 clik-2 K03A11.5
R02F11.1 K03A11.1 txt-1 T03F1.6 T19B4.5 R10E9.2 ZK688.5 D2024.4 Y71F9B.13 ZK1128.3 F15D3.4 C17C3.11 W04A4.2 C40H1.7 C16E9.1 T21B10.3 F08D12.3 spe-18 F07C4.6 Y57A10A.3 F13A7.12 ZK783.6 Y51A2B.6 Y37D8A.4 M01F1.8
F58D2.2 M28.8 nspb-6 pals-32 K08H2.3 Y62H9A.13 C49A9.3 F47G6.3 Y51H4A.22 F58H1.8 F25H5.8 F14F9.4 nssp-11 F58A6.5 T02H6.7 F55B11.2 bath-26 Y69A2AR.23 C07E3.10 C04G6.2 F55F3.4 Y81B9A.1 Y75B8A.23 ZK721.3 B0250.7
C15F1.2 Y54G9A.5 F42H10.2 C05G5.5 M02D8.2 R12E2.8 nspe-5 lido-1 F55A12.2 F01F1.3 ints-3 cisd-3.1 T24F1.4 C18H7.1 Y66D12A.6 K08A2.2 C28D4.4 ints-2 frm-7 Y58A7A.3 idpp-11 Y54E5A.2 K02B7.3 H34I24.2 Y73F8A.12
C12D5.9 F23D12.11 F33D11.2 Y71G12B.13 EEED8.15 nssp-36 B0001.7 D1086.1 Y39G10AR.16 C28D4.5 C53B4.2 tag-267 Y47D7A.15 Y76B12C.4 K12H6.2 Y53F4B.23 E01G4.3 W03D8.9 F52A8.1 K06A5.3 E02H9.7 ZK1248.20 Y66C5A.1 ZK250.13 gmap-2
T20F5.5 K10G6.5 Y73B6BL.23 Y4C6A.3 nssp-25 Y65B4BL.3 spp-9 T02D1.8 K12H6.7 moa-2 Y57A10A.2 ZK1010.5 nssp-85 T16H12.2 R11A5.6 ZK616.61 W05B5.1 btb-2 C03C11.1 F31D4.8 C14A11.2 F53F1.4 ZK1307.3 perm-2 Y37E11B.7
C27F2.9 K01D12.15 F33C8.4 F15A4.5 tofu-1 Y116A8C.23 Y37H2A.11 Y37F4.5 F16G10.5 C11H1.5 egc-1 C28A5.1 B0513.4 W03G1.2 K10G4.5 Y105C5B.17 T28A11.16 T11F8.1 F14H3.3 F49H12.2 E02H9.3 Y41C4A.18 K09C6.9 W02A2.8 dhs-7
F26D11.13 R74.8 C08F11.7 M117.4 txt-14 H39E20.1 fipr-7 F37C12.10 F02H6.3 F48F5.6 F14H3.5 T28C6.5 M28.4 nspe-6 F08D12.2 F37C12.18 T06G6.6 F35C5.1 F33E2.5 C17H12.12 R08E5.1 Y39A1A.2 C13F10.1 F14F8.8 W06D4.3
F58F12.3 T27A10.2 F29D10.1 ZC116.1 F32B5.6 C37C3.10 C36E6.8 F56D5.6 irld-57 Y51H7C.7 M02A10.1 F57A10.4 nspc-10 F32D8.5 T15B7.14 ZC404.2 F07E5.4 D1046.2 F44G4.6 DH11.5 C45G9.15 C27C7.1 Y41C4A.32 T02G5.14 nspd-6
vet-1 C25H3.10 B0563.5 T21C9.9 C01G6.9 C25F9.10 Y110A2AL.3 K03H9.3 F01D5.8 F36D3.8 C08A9.10 mutd-1 C36H8.1 F36A4.2 spex-2 H12D21.5 R148.7 H20E11.1 T08D2.5 R05G9.3 Y43F8B.12 Y24D9A.7 ifas-2 F25E5.8 C09G5.7
F43G6.10 R04D3.4 C25D7.16 K02E11.7 nspg-7.2 C49A9.2 C54C8.4 T02G5.3 T09B4.6 C09B9.7 pana-1 F38H4.6 Y102A11A.9 K04C2.3 F58E6.13 EEED8.13 Y66D12A.11 T27F6.7 lro-1 C49H3.4 Y23H5B.8 F02E8.4 F15E6.4 gtnt-25 irld-8
Y71G12B.3 F21D9.2 M03B6.1 F52E10.4 F58A6.9 F59C12.4 T23F6.3 cylc-1 Y66A7A.4 W04A8.2 ttr-25 C13A10.1 F28F8.9 nspd-3 F14D2.14 F36H12.5 Y105E8A.21 W02D9.7 Y5H2B.3 Y51H4A.24 K01D12.5 C18A11.1 cpg-18 C06A5.2 Y70C5A.3
M02D8.3 C17H12.8 F46G10.2 Y6E2A.4 C09E7.7 T05E7.4 W03D8.5 Y71F9AL.7 Y22D7AL.7 Y57A10A.8 F09F7.6 F23F1.10 F55A11.8 F32H2.10 Y51B9A.5 B0273.1 ZK1055.4 F44E2.3 F19C7.3 D2005.6 F41F3.1 F17E9.2 Y105E8A.13 F54D5.2 F54F7.3
dhhc-13 C14F11.4 R10D12.6 F10E7.2 F23A7.8 F10D11.4 metl-6 F59C6.3 F40F12.3 nyn-1 F53B2.5 Y46G5A.20 F52B11.5 Y50E8A.2 sst-20 F32D1.7 F19B6.3 F26F12.2 T28A8.8 F54D11.3 btb-19 F22B5.5 K07G5.4 C52A10.3 F56D5.2
T10G3.3 F48E3.6 C05A9.2 F01G10.5 F54C8.6 C12D12.1 C05C12.5 Y45G5AM.7 W02D9.6 F47G3.1 rde-11 F21A3.4 C14C11.7 C02F5.13 T28A8.5 Y69H2.7 dph-6 irld-7 F08G12.5 T25D10.4 Y53F4B.19 B0252.5 dml-1 nsph-1.2 C10H11.7
fip-6 T05F1.9 F23D12.7 ttr-17 Y67D8B.5 F22B3.7 K01H12.4 Y81G3A.4 C34E7.3 Y82E9BR.5 C50F7.5 F48C1.5 F57H12.6 F02C9.1 Y38F1A.4 F54D10.5 C14B1.2 ska-3 R04D3.3 bath-7 nssp-1 M199.2 blos-7 C44B9.3 C15H7.4
ssp-33 D2092.8 Y47G6A.3 ttr-15 F56H9.2 F01D4.5 dod-3 C47E12.11 K01G12.3 C01G6.3 Y4C6B.1 R07E4.5 K05F6.10 AC7.3 E01G4.5 C46C2.5 Y41D4B.6 R13A1.3 ZK84.5 D1086.18 ZC204.14 C15A11.7 W09D6.4 Y65B4BL.6 K01D12.8
Y82E9BR.22 Y51H7C.1 C52D10.3 F54B3.2 C34F11.2 appg-2 T28A8.4 Y95B8A.6 W03C9.1 lido-16 F28H6.8 F42G2.2 ZK84.4 K09E3.7 F47B10.9 C01B7.7 T19D12.1 C10B5.3 C50E10.1 F20D6.5 T01C8.3 pid-4 K01F9.2 Y41D4A.3 spgt-1
Y40A1A.3 F54C1.8 F10D2.10 Y71G12B.22 H25P19.1 R13H4.2 ZK1248.17 T27E7.1 Y43D4A.5 tag-276 comp-1 F23F1.4 F26D2.10 fipr-5 pals-22 F17E9.4 spig-15 M03B6.3 Y43F8C.5 C25G4.7 F40E3.6 clc-23 F23D12.1 D2005.4 ZK1127.12
T09B4.3 C30F8.3 R08C7.5 cest-7 C44B7.5 F56A8.8 K02B12.2 F55D12.5 M151.7 ZK1225.4 ZK666.2 D1086.7 Y48C3A.5 pugs-8 txt-4 Y2H9A.4 F40E12.2 W09G3.1 try-12 Y37E11AL.2 F32E10.9 C09H10.9 C17F3.3 C07H4.1 F58A3.4
C53D6.10 C14A6.13 ZK180.5 F33H12.7 Y54G2A.10 ZK686.1 T28A11.19 K09H11.4 Y60C6A.1 Y75B8A.18 C04E12.2 T02B11.9 C16A11.7 fipr-14 ssq-2 F59C6.18 dhs-8 F53H4.3 C01G5.4 F20C5.11 pid-2 C14C10.2 C34E11.2 C25A8.2 R10E12.2
K11H12.6 F15E6.3 F44G4.5 F19B10.4 C40H1.8 F59F5.5 C01G12.3 R05D3.5 F21E9.2 Y48G1A.2 fncm-1 Y54G2A.26 C46F2.1 Y97E10AR.3 Y57G7A.2 C04H5.7 K02A2.5 Y38E10A.17 F47B3.4 R05H10.1 W04E12.5 lido-9 W01A11.7 C10A4.3 C14A4.8
Y46G5A.15 F13A7.1 D1086.6 ZK662.2 C16D9.5 T25E4.1 F36G9.13 VB0393L.2 Y53C10A.6 Y57A10B.7 W01F3.2 T13F3.8 F38B7.2 denn-4 C27A7.8 Y54F10AR.2 H06H21.11 Y25C1A.6 H06A10.1 F37C4.5 R08A2.1 F46A9.1 Y119D3B.21 F54C4.4 C07D10.5
csa-1 kola-3 F41H10.3 F46C5.10 M163.1 Y41D4B.15 Y66A7A.7 thoc-5 nspd-7 C31G12.1 T21C12.4 DH11.2 Y73F4A.1 K07H8.5 F32D1.11 Y51H7C.13 E03H12.7 Y53F4B.11 C10G11.6 F35E8.10 idpc-4 F26B1.1 W05H9.4 gtnt-1 C04E7.3
C04G6.6 Y34B4A.10 T04G9.7 try-16 F10E9.5 K07A1.5 F31E8.5 F53B3.6 clc-10 Y14H12B.1 C26B9.7 K07A12.5 zig-12 F53F1.6 F28H1.5 T08H10.3 gtnt-39 Y116F11B.8 F41G3.6 C38C3.3 K02E11.6 Y47D3A.20 R01E6.2 R09E12.9 Y55B1BL.1
F14D7.8 cpg-24 B0280.9 T28F3.8 F14H3.6 F56F4.8 Y19D10A.8 nspb-3 F02E9.3 C47A4.5 F01D5.6 C28C12.11 W02C12.2 D1081.3 R05A10.3 sdz-8 C27B7.9 F32H2.11 Y39F10A.3 C18A3.7 ZC477.7 Y49F6C.8 nspg-8 Y41D4B.17 F55G1.15
F56C9.6 W01A8.2 F40D4.17 cpg-19 Y45G5AM.3 exh-1 F52H2.3 F07H5.10 B0454.8 lrpr-1 T19D7.6 W01C8.1 F07G6.10 F56D6.9 Y49F6B.8 C28F5.1 ZK1025.3 vkmt-1 C15A11.2 B0464.6 B0546.4 F10D11.3 T05F1.5 dct-7 Y54E2A.5
mltn-9 F26D11.2 F13E9.11 F38A5.8 R03C1.1 F34H10.3 F28B3.6 T19C4.1 B0034.4 F36D3.5 ssq-3 Y43C5A.4 gtnt-54 Y17G9A.4 Y65A5A.2 M151.4 mms-19 irld-53 W04B5.2 K01D12.9 T28F12.1 spp-31 lido-15 C35D10.3 bath-31
pugs-11 nspa-8 wac-1.1 F47C12.8 C53H9.3 trmt-6 Y106G6D.2 M02H5.8 Y47D9A.3 F42A9.8 ZK1098.9 C38C6.3 msrp-1 F36H12.4 E02H9.4 H14A12.5 nssp-77 Y45G5AM.5 C47D12.5 F41F3.3 idpc-6 K02E11.10 sdz-4 C47E8.1 C32E8.4
Y57A10A.1 C18H2.5 C49F5.3 B0302.5 Y65B4BL.1 nspe-2 uad-2 C06E7.88 Y38H6C.21 Y45F10C.4 mip-1 nspd-10 idpp-14 Y106G6G.1 F18E3.12 R07E5.6 R12B2.3 F20D1.3 K09H9.8 ZK856.7 ttr-12 M01H9.4 C05D9.9 Y65B4A.7 Y45G5AL.1
dbd-18 T20F5.4 K07A1.17 Y79H2A.2 F47B8.2 C50B6.3 trcs-2 Y37D8A.5 Y42G9A.2 Y50D4C.5 F48C1.9 Y59A8B.12 K06A1.2 C35E7.9 W02A2.9 F02E11.4 D1086.5 C15H9.11 picd-1 btb-8 ZC443.4 txt-8 F07C6.2 Y54G2A.15 Y54F10AM.11
F43E2.6 EEED8.14 F45F2.10 R07B1.13 fipr-26 T05C1.3 C05B5.2 Y51H4A.5 Y41C4A.7 T06E6.10 F36D1.6 C02F4.4 C36B1.11 C01G10.17 H14E04.3 nssp-12 F44E2.10 C11G10.1 T23G11.1 C17E4.10 erh-2 T04A8.8 nspd-2 ZC395.5 T20G5.8
K06A4.6 exc-13 Y110A2AL.9 ZC443.2 mff-1 nssp-19 F27B3.6 Y50D4A.6 bah-2 C25G4.8 F09F9.1 soc-3 B0563.1 E03H12.5 cpg-22 athp-1 mltn-1 Y75D11A.3 T09A5.5 F32H5.3 F26D2.14 T16G12.4 T23F11.2 F01F1.11 C39D10.8
C02F5.5 spp-23 Y39G8B.9 H34I24.1 T22C1.9 ZK353.4 nssp-16 Y45F10B.3 F18C5.5 T25E12.6 C40H1.9 W08A12.3 math-22 F10D11.2 D2030.8 C28C12.12 C16C8.5 C54D10.3 T10E9.6 Y106G6D.3 lido-13 Y69H2.10 Y46H3D.1 F32H2.7 F44E2.9
Y102A11A.3 ZC416.2 ZC190.7 T08G5.1 ZC21.8 ZK84.1 F54H5.5 fipr-10 W08E12.6 M04D8.7 F56D6.12 R04B5.11 K10H10.4 F23H12.3 fipr-15 C18A11.3 F56B3.6 Y95B8A.4 T05A8.1 Y48E1B.8 R11G1.2 F19B10.13 F18E3.11 T21E3.2 F29G9.1
zip-12 Y82E9BR.2 xxxp-1 B0507.3 B0564.6 Y53C10A.10 T24B8.3 R12E2.6 btb-16 F34D10.9 C34D10.1 C43G2.3 T08B6.9 Y48G1C.8 B0416.2 C45G9.4 C10C6.3 W01B11.1 ints-4 Y97E10AR.1 R02C2.7 melo-2 T28H11.7 spig-4 M03E7.2
T22B2.1 nssp-22 rcd-1 sre-50 C53B7.3 ttr-16 ints-1 T01D1.3 C29F5.5 Y65B4BL.4 mam-6 T24E12.11 F35A5.5 T19D12.3 C46H11.10 Y39C12A.9 T05D4.5 F58D5.8 Y37H2A.13 Y37E11AM.4 F41H10.2 drr-1 gldi-10 F16B4.7 F11G11.5
clc-33 F30F8.5 F31A3.3 F46A8.7 W08F4.12 C33A12.19 lido-7 C05D9.7 F45E4.6 T02E1.6 B0286.1 Y54G2A.13 F19B10.1 C54D10.4 T04F8.7 Y102A5C.2 K10C9.7 T20D4.12 F36A2.12 W03D2.9 C49H3.3 T16G12.8 C35C5.8 R02F2.5 T04B2.3
gtnt-53 Y113G7B.11 C05E11.7 F10E9.12 W01C9.2 T04B2.7 F46F11.8 C17C3.9 C07G1.6 D1054.10 R12E2.14 Y46G5A.28 Y54G2A.11 lido-3 bath-27 B0379.2 R107.5 H20J04.1 W03C9.8 R01H10.4 T11B7.5 Y59C2A.3 gtnt-17 Y39A1A.18 F21C10.11
C17D12.5 nspg-12 C48B6.9 btb-11 Y51H7C.8 txdc-12.2 F38A5.6 R04B3.3 F35D2.2 fipr-21 F23A7.4 Y73E7A.6 F08B6.1 F36A4.4 Y45F10D.6 Y4C6A.4 C05D12.4 K04F1.9 F02H6.2 T16G1.4 Y38F1A.7 C08F1.10 F48D6.4 T11B7.2 B0041.8
lelo-3 K11G9.5 T16A9.5 C35E7.5 T23B3.5 Y57A10A.7 sshk-1 R09F10.8 dod-23 F07C4.11 F25B3.5 ccm-2 F45F2.11 Y37A1B.7 F41D9.2 mzt-1 T28A11.2 cest-33 Y82E9BL.5 Y73B3A.4 C03H5.6 F14F9.8 F56D6.13 Y17G7B.18 W03D8.11
Y119C1B.1 F21H7.2 dos-2 C33B4.2 F21C3.6 Y54G2A.12 F14B8.4 R10E8.3 R10E4.3 gtnt-2 F07C3.9 C30F12.4 H12D21.2 Y57G7A.6 C08B6.11 C06E1.1 fip-5 B0403.3 T05B9.1 F47B8.5 ccg-1 T23B3.2 B0244.5 C55C3.6 Y6G8.2
Y46G5A.34 C24D10.5 F25H9.2 nspc-13 Y73B6A.3 fipr-3 nspe-7 sss-1 F18C5.10 ZK899.6 bath-39 C28C12.1 ZK662.5 F52H2.1 T05H10.4 orc-3 ssna-1 F36F12.7 Y43F8B.9 C35C5.9 Y59A8B.21 D1054.9 nspg-7.1 nssp-89 F16B4.4
F40F8.4 spig-13 T04C12.7 K08F4.5 C18D11.1 C47G2.4 F17A2.13 W03D8.3 C28A5.2 E04F6.9 abhd-3.2 R06C7.2 R11H6.4 AH6.3 F28A10.4 glam-1 nbs-1 T01G5.7 F49E8.6 T02E9.5 Y57G11C.48 F58H1.5 T09A12.1 tag-209 ZK673.1
F22E5.17 dpsm-1 ZK1307.2 C31B8.12 nssp-79 C47E12.12 F43G9.8 ZK105.1 Y65A5A.1 C18E3.3 ccep-97 cest-1.1 F32B4.8 F25G6.1 F22D3.4 igeg-2 srf-5 F58D5.2 C17E4.1 dbd-19 H03E18.1 T03E6.9 W04C9.4 Y73F8A.20 C17E7.12
B0379.1 Y106G6D.1 R193.2 R12C12.9 C52E2.5 fipr-12 K09G1.2 C02E7.6 C24A11.1 R09H10.1 Y66D12A.3 C50E10.2 F30F8.1 nspd-1 K09F6.10 R04B5.1 ZK666.4 C16C8.4 F13B12.7 R102.8 Y62F5A.12 W01C9.1 C36B1.6 Y7A5A.3 Y48G9A.7
C44C1.6 F35F10.5 F45D3.3 C32D5.4 C15H11.13 wdr-37 K08F9.4 ints-7 F28E10.4 F08G2.4 ZK930.7 ZK849.6 srlf-28 W07A12.8 Y47G6A.26 F35B12.9 nspg-14 C01G10.4 T10E9.2 F36G9.15 F46C5.4 C15B12.4 C27C7.7 F18A1.1 F35E2.5
Y37D8A.19 decr-1.1 H08M01.1 dyf-4 nssp-28 C10G11.1 M01H9.3 nspd-5 D2062.5 ora-1 ZK863.8 Y46G5A.14 C33F10.1 T06E4.5 melo-3 Y57G7A.1 C46E10.1 cest-35.2 Y71G12B.18 F46G11.6 spe-47 gtnt-37 F31D4.5 clc-13 F27C1.4
fip-2 K02H11.9 F35C11.7 C39B5.2 C18H7.7 nssp-39 F52E1.14 R148.5 H01G02.1 T08G5.3 T26E3.8 C45G9.9 F52G2.3 F14F7.4 Y55B1AR.4 C05B5.11 F14H3.4 cec-6 R102.3 F37A8.2 R02D5.1 B0261.6 ttr-54 C26E1.2 C50D2.10
nse-4 W09G12.9 Y46H3A.4 nssp-43 T15H9.4 C55B7.11 lido-2 igdb-1 K01A2.4 C09D4.2 R05D7.2 C29G2.3 Y60C6A.3 Y82E9BR.17 Y69H2.9 C31H5.4 T17H7.7 C26F1.1 F54H12.7 R10E8.8 D1007.8 Y43F8C.9 F46C8.3 F49C12.2 F32B6.4
Y45F10C.1 C50F7.3 T04D3.8 wbp-11 F44F1.4 R13D7.2 trul-1 F34D10.4 T15H9.5 F20C5.6 ZC581.3 Y54F10AM.6 C27D6.3 ints-8 K02E10.6 mam-2 B0416.4 Y73F8A.14 F30A10.2 F14B6.3 C14A11.9 ZK546.4 K03B4.2 M02B1.4 irld-14
F09G8.7 Y106G6A.4 ttr-23 Y94H6A.10 K11H12.5 irld-18 dbd-20 F13H8.3 C45G9.12 F35H8.4 Y38F1A.1 tebp-2 abhd-14 R155.4 M04B2.7 K11H12.7 R01E6.7 C08F11.10 htrl-1 T09F5.10 ZK813.2 Y11D7A.10 C55C2.4 cec-10 Y43F8C.13
C30B5.6 F32A5.8 Y55D5A.4 Y116F11B.7 C17C3.15 F17B5.8 T06D4.1 gtsf-1 F56D3.1 C28D4.7 C06E4.8 B0035.13 T14B4.5 Y17D7B.4 D1005.4 F35E8.1 F55C9.14 F14F9.3 K07E12.2 Y39A3A.3 F46A9.2 nssp-51 ZK228.3 F41C3.1 C45B2.8
T24C12.4 Y56A3A.16 F36G3.2 C18E9.7 K10D6.3 Y38H6C.15 C44B9.2 cpg-20 Y66D12A.19 cest-16 C38C6.5 C08F8.3 W09C3.7 blos-9 nspc-14 T23F4.2 C35E7.3 nspe-1 F21A3.2 K02E11.5 btb-10 W03G11.4 pugs-5 math-37 Y94H6A.3
F33H2.8 F11G11.4 nsph-4.2 rocf-1 H06H21.8 spia-1 Y62E10A.3 T24D1.2 Y43F11A.1 T12B5.15 F53A2.9 F13B6.2 C23H5.8 R04A9.9 F30A10.12 ZK470.2 Y102A11A.1 suds-3 C25F6.1 F57A8.6 F45D11.15 subs-4 C02E7.7 C48B4.8 ZC308.4
nssp-86 Y105C5A.12 T21E12.5 drd-10 F44G3.7 C44H9.6 F33E2.4 C14A6.8 Y46H3A.5 F19B2.6 F59D12.5 Y51A2B.5 F18E3.13 T28A8.3 Y53C12A.8 Y49E10.18 trmt-10A T05A7.7 B0457.2 E04D5.4 R74.2 F35H12.5 C06B8.2 F14D2.11 Y110A7A.15
fipr-24 ZK930.4 T26H5.4 R07E5.15 ZC374.2 Y39B6A.13 T04F8.8 ZK673.6 ZK1307.1 M04D8.5 W08G11.1 F55C12.6 bath-25 C50D2.6 Y66H1A.5 C26G2.2 R05H10.7 Y32B12B.4 B0212.3 T15B7.1 C28D4.8 T03F6.9 R11.4 fipr-11 ttr-36
F22F4.4 F53H4.4 W02D7.8 C01G10.1 F09E10.1 R11G1.7 C08F11.3 F36D1.4 H32K16.2 C54E4.4 bath-36 R10H10.3 T25B9.6 F58B4.5 hot-8 F10D11.5 F12A10.1 ZK1320.11 T12A2.3 gur-4 ZK1225.5 T16G1.7 R01H2.2 R07B1.7 C05C10.2
Y53H1C.3 C35B1.5 Y71F9AL.11 math-4 dct-9 M195.2 F21F8.5 Y22D7AL.15 fipr-9 dlgr-1 T04A6.3 F44E2.4 C27C12.1 F35F11.2 F45D11.16 T22D1.8 B0228.1 Y105C5B.18 R09A1.3 M117.6 T26A5.2 R160.3 bath-29 W04E12.2 D1086.17
Y106G6H.13 C09F9.1 F28H1.1 spp-17 B0393.4 F36D4.1 cest-5.1 Y53F4B.9 C02F12.8 Y47H10A.3 H37A05.4 E04F6.15 B0416.7 ZK1248.15 F15B9.6 Y69E1A.1 Y58A7A.2 Y57G11C.8 F53A9.3 Y41C4A.12 Y38C1AA.7 C16A11.2 C13B7.6 K08E4.7 W01D2.3
ZK177.9 K03H1.12 F53B6.4 F35C12.3 Y43C5A.2 M60.4 C02F5.14 spc-2 Y71F9B.15 F41C3.11 C36C5.12 F36A4.3 B0218.7 C27D8.2 C54G4.3 T03F6.6 msrp-5 cest-6 F40A3.6 C49C8.3 F59A6.2 Y73F4A.3 Y47D7A.9 F40E10.5 C17E7.9
Y46G5A.38 H29C22.1 ZK1098.2 T05C1.2 nssp-41 F07F6.2 C33C12.10 Y45F10D.2 K10C2.7 T21G5.2 C03G6.17 F49C5.11 K06B4.15 F15A4.10 F53A9.9 C13G3.1 K02F6.3 Y41E3.19 T13F2.6 F13E9.5 C15H11.1 cmt-1 ZK945.7 C06G4.4 B0432.10
T13F3.6 Y27F2A.6 F02D10.6 F38B2.6 ttr-26 ttr-30 F36A2.14 ZC373.2 T05C12.4 Y54G2A.45 F55B11.7 ZC247.2 F54C9.3 Y47G6A.15 F43G9.4 C08F1.6 Y50D4B.4 H43E16.1 C16D9.4 ttr-27 nspb-4 W03B1.5 T22A3.6 K06B4.4 C50D2.1
R102.10 F35H8.1 ttr-59 bath-10 M162.7 ZK177.1 lido-14 F49F1.12 B0410.3 F19C6.5 B0496.1 Y46G5A.36 C34F11.8 F35D2.1 C13F10.6 E01G4.6 F37A4.4 M05B5.3 F44D12.6 F39G3.3 D1086.10 E02C12.6 msrp-6 F18E9.3 clc-24
T03G6.1 C17G10.3 ZK355.3 F56H1.3 prp-18 F55H12.2 ZK809.5 F20G4.2 ZK858.2 B0524.5 F46C5.1 F22H10.3 T24D1.3 T10E9.8 ZK673.5 T19C3.2 K07E3.2 F07E5.8 gtnt-33 M110.10 F55D12.6 gtnt-32 B0001.2 Y69A2AR.12 ZK470.4
C05D2.8 B0379.7 W06F12.2 F58D5.7 ssq-4 Y75B7B.1 Y43F8B.13 spig-6 F07F6.1 F37A8.1 ZK1053.2 Y38H8A.1 F45E1.1 K10G4.3 F08F1.4 spig-10 bath-9 H40L08.1 F35D2.3 mrpl-23 C01G6.2 bath-34 C26B9.3 har-2 M04F3.2
ZK813.7 C16C8.11 nspb-7 K01D12.7 F48F7.6 Y105C5B.5 epic-2 F23C8.3 mdmh-35 C08F11.12 F14D7.1 ttr-50 Y53F4B.36 F47D12.7 nduv-3 B0393.9 gtap-1 D1044.1 Y39B6A.10 F44E7.3 F11E6.11 C26F1.3 igdb-3 T16G1.2 B0244.6
C17G1.5 DY3.8 Y39G10AL.1 E02C12.8 B0205.1 F26F12.3 F48E3.9 Y51A2B.4 swip-10 C07D10.1 Y106G6G.4 K07A1.4 btb-7 K04G2.10 selt-1.2 F26G1.2 Y47G6A.31 C10F3.7 T26C5.4 F49E8.7 T23F2.3 Y14H12B.2 C30H6.5 ZK1058.9 math-14
F36A2.11 H11L12.1 F58D5.6 Y69A2AR.25 Y53F4B.24 D1053.3 H27M09.5 B0228.6 Y52E8A.2 K11D2.1 K08E7.5 M28.10 F21H7.5 Y75B8A.8 F23F12.12 grsp-3 C13A2.3 T06F4.1 H01G02.4 C23H3.9 swd-2.1 Y49F6B.12 ZC455.1 nssp-52 M01G12.9
Y53H1B.2 Y48G10A.2 ZC168.2 Y18D10A.21 W09C3.2 ZK354.7 kola-2 Y42H9B.3 C27D9.2 Y55B1AR.3 F32A5.9 C48B4.10 R11A8.1 idpp-4 Y75B7AR.1 F23D12.3 K02F3.9 B0507.6 C15C6.2 ZK688.12 K11H3.2 K09F5.6 C04G6.13 Y71A12B.11 F07H5.13
T11F9.14 F44F4.3 F10C1.3 C29F3.3 Y57G11C.14 T25G12.1 F46F5.14 cest-1.2 K03B8.11 bus-28 F58E6.5 tebp-1 nspc-20 Y51F10.7 F14D2.7 K04H4.5 Y44A6C.2 T21B10.4 F10E9.2 ZK1010.8 clc-25 Y105C5A.13 fbxl-2 Y75B7B.2 lotr-1
T25B2.2 C03H5.3 ZC190.8 ZK813.1 F54H12.8 C31C9.7 R08B4.3 F36G9.7 Y105C5B.20 enu-3.2 F08H9.2 madf-9 F26F2.5 Y46G5A.22 Y57G11B.3 C29F7.1 Y76A2B.4 T06A10.2 nspa-4 R12E2.15 T23F6.5 Y57G11C.40 C09F9.2 W10G11.3 F36H12.3
C16A11.5 C33D3.3 C50E3.13 C31H1.1 F56G4.6 R07G3.7 C48B4.7 K05F1.1 ddn-1 ttr-20 herd-1 B0524.4 F56D2.3 F49F1.7 F11A5.9 F44E2.8 rike-1 Y73C8C.8 C14B4.2 Y102A11A.5 F19B10.2 F59C6.16 C54F6.5 dct-16 F14H12.6
F44E7.5 D1086.11 C17G1.2 B0303.14 kola-4 W02D7.5 T04C9.2 F34D10.3 C24D10.2 R09E10.13 T05A7.1 hrg-11.4 ekl-5 F40F9.3 ZK354.3 Y39B6A.42 Y37D8A.6 C08F11.13 Y53C12A.7 C13G5.2 F27C1.1 Y37E11AL.3 cest-12 R07C12.1 F10G2.4
B0554.4 B0244.9 Y47D3A.31 Y41G9A.5 C12D8.9 K11H12.4 K08D10.10 nspg-13 H42K12.3 idpp-12 F56D6.8 F41G3.3 Y69E1A.8 F44G4.3 C33C12.7 ttr-14 T22B3.3 F13A7.7 T26C5.2 Y46H3C.5 F11C7.7 F23H11.7 F01D5.7 Y46D2A.2 F42A9.3
F39D8.3 C02F5.2 F07E5.7 ZK1307.4 F41G3.10 R02D5.3 T05D4.2 C55A6.11 F32A5.4 C53C11.2 F33A8.7 Y50E8A.10 W04E12.4 T23E7.6 hal-3 vpat-1 ZK593.2 ule-5 T05H4.11 F13H8.12 lido-8 Y106G6D.8 C29G2.6 D1054.5 D1007.10
F40G9.12 ZK858.8 F56C11.5 nspd-4 Y34B4A.7 Y58A7A.5 ven-1 F41H10.5 F25A2.1 C05D12.5 C07A9.5 ZK616.5 B0496.2 H03G16.5 lido-11 mip-2 Y105C5A.8 K06A4.7 C08B6.2 clc-12 ZK154.5 Y54G2A.41 F36G3.1 mccc-2 hpo-40
F28H7.3 F26B1.8 F17B5.1 F52F12.8 F21C10.7 CD4.1 spig-12 K08F4.3 srlf-24 idpc-1 ZK688.10 C01G10.5 B0511.11 C45B2.2 F46A8.6 cec-8 Y47H9C.1 C03C10.5 C10G11.10 F09F9.3 Y57A10B.6 Y43F8B.11 Y66D12A.24 F36A2.10 F15H9.1
C15B12.2 C34F11.1 CD4.8 F45D3.4 F15B9.8 E04F6.8 C34D4.10 C30F12.3 F40G9.6 Y113G7B.12 Y57G11C.5 Y73C8B.3 msrp-4 ZK945.6 Y39A3CL.3 R07B1.11 Y47D7A.6 T13A10.1 Y57G11C.51 Y23B4A.1 Y105C5B.11 F58F9.3 C11E4.7 F17C11.6 Y110A2AL.4
R09E10.1 D2062.4 F45G2.7 spe-58 Y41G9A.10 Y39G10AR.15 dos-3 F28G4.3 Y47D9A.5 fipr-28 F44G4.7 kel-10 T16G12.3 T26H5.9 F42G4.5 M176.11 F42A9.7 C33F10.4 pei-2 nsph-1.1 T14F9.2 Y59H11AM.4 ZC239.22 ttr-29 ZK218.1
T02B11.4 B0207.9 ZC513.3 B0304.2 F25H5.2 T23F6.2 F46E10.2 R12C12.10 ZK353.2 K05F1.8 D1005.10 F27D4.8 ZK836.3 sgn-1 math-34 D1081.12 R05H10.3 btb-17 F38A6.4 Y39A1A.24 pei-1 D1086.3 F54D5.3 Y6E2A.10 gtnt-28
K03H1.7 F56D5.5 ZK637.12 erg-28 sdz-14 W02H3.1 T14G10.8 Y38E10A.24 F10E9.4 ZK512.8 C33C12.4 T11B7.1 ZK973.8 Y71F9B.1 mltn-12 Y47D3A.13 H32C10.1 C50A2.3 C30G7.3 F11C1.1 Y43F8A.2 ZC317.7 C47F8.7 T07A5.1 F43G6.7
F59B10.4 T02E1.7 C04E12.4 ZC412.5 D1005.5 B0205.10 T22F3.11 T16A1.2 R09H3.3 tnsl-1 F25B4.4 Y39E4B.11 F56A8.9
